Gene-disease associations from all sources, text mining included, DisGeNET
Organism: Homo sapiens
Each line gives the genes, then the name.

CDHR1 -> RETINITIS PIGMENTOSA 65
RBP3 -> RETINITIS PIGMENTOSA 66
NEK2 -> RETINITIS PIGMENTOSA 67
SLC7A14, SLC7A14-AS1 -> RETINITIS PIGMENTOSA 68
KIZ -> RETINITIS PIGMENTOSA 69
PRPF4 -> RETINITIS PIGMENTOSA 70
IFT172, KRTCAP3 -> RETINITIS PIGMENTOSA 71
ZNF408 -> RETINITIS PIGMENTOSA 72
HGSNAT -> RETINITIS PIGMENTOSA 73
BBS2 -> RETINITIS PIGMENTOSA 74
AGBL5 -> RETINITIS PIGMENTOSA 75
POMGNT1 -> RETINITIS PIGMENTOSA 76
REEP6 -> RETINITIS PIGMENTOSA 77
ARHGEF18 -> RETINITIS PIGMENTOSA 78
HK1 -> RETINITIS PIGMENTOSA 79
IFT140 -> RETINITIS PIGMENTOSA 80
IFT43 -> RETINITIS PIGMENTOSA 81
ARL2BP, PLLP -> RETINITIS PIGMENTOSA 82 WITH OR WITHOUT SITUS INVERSUS
ARL3 -> RETINITIS PIGMENTOSA 83
DHX38 -> RETINITIS PIGMENTOSA 84
TRNT1, CRBN -> RETINITIS PIGMENTOSA AND ERYTHROCYTIC MICROCYTOSIS
BEST1 -> RETINITIS PIGMENTOSA, CONCENTRIC (disorder)
LRAT -> RETINITIS PIGMENTOSA, JUVENILE, LRAT-RELATED
RPGR -> RETINITIS PIGMENTOSA, X-LINKED, AND SINORESPIRATORY INFECTIONS, WITH DEAFNESS
TINF2 -> REVESZ SYNDROME (disorder)
RHCE, RHD -> RH-NULL, AMORPH TYPE
SMARCB1 -> RHABDOID TUMOR PREDISPOSITION SYNDROME 1 (disorder)
SLC22A18 -> RHABDOMYOSARCOMA, SOMATIC
RHD, RSRP1 -> RHD CATEGORY D-VII
RHD, RSRP1 -> RHD, WEAK D, TYPE I
COL2A1 -> RHEGMATOGENOUS RETINAL DETACHMENT, AUTOSOMAL DOMINANT
PEX7, HSD17B4, PHEX, PEX5 -> RHIZOMELIC CHONDRODYSPLASIA PUNCTATA, TYPE 1
PEX5 -> RHIZOMELIC CHONDRODYSPLASIA PUNCTATA, TYPE 5
TMEM67, NPTX2, ATP6 -> RHYNS syndrome
TGFB3, IFT43 -> RIENHOFF SYNDROME
PITX2, SNRPD1 -> RING DERMOID OF CORNEA
CAV3, RMDN2 -> RIPPLING MUSCLE DISEASE 1
CAV3, SSUH2 -> RIPPLING MUSCLE DISEASE 2 (disorder)
CAV3 -> RIPPLING MUSCLE DISEASE 2, AUTOSOMAL RECESSIVE
WASHC5 -> RITSCHER-SCHINZEL SYNDROME 1
